microRNA set: AC079779.4
Species: Homo sapiens
Database: miEAA, NPInter mature

microRNAs (1):
hsa-miR-423-5p
